# cytoplasm (part 2 of 4)

Organism: Homo sapiens
Source: Harmonizome dataset COMPARTMENTS Curated Protein Localization Evidence Scores
Set type: cellular component
Association: protein-cellular component associations by integrating evidence from manual literature curation
Measurement: association by literature curation

All of the contents of a cell excluding the plasma membrane and nucleus, but including other subcellular structures. (Gene Ontology, GO_0005737)

Genes, continued:
G6PC1, ERP44, VPS26A, VPS26B, SREBF2, SREBF1, OXCT1, OXCT2, MTA1, SLC28A3, PARP16, PARP14, PARP10, KCNIP3, KCNIP2, MOGAT2, RPS6KA1, RPS6KA2, RPS6KA5, SPNS1, RAB2A, ETNK1, RAB20, RAB21, RAB23,
RAB25, RAB26, CD74, NQO2, NQO1, ARRDC4, ARRDC1, ARRDC2, ARRDC3, RABGAP1L, STRADA, PIGP, COX18, TMEM214, COX10, COX15, TPM3, FBXW8, FBXW5, FBXW7, ETFA, ETFB, SH3RF1, TPMT, YKT6,
TJP1, TOR1A, TOR1B, CCT6A, CCT6B, CHCHD1, PYM1, IGF2BP3, PER1, PNKD, KAT5, PNRC2, GBA1, GAPDH, TMEM70, SLC3A2, FSCN1, NLRP10, CAMK1D, RDH14, MGARP, TDRD3, MBTPS2, EIF4G2, ABHD14A,
MACIR, TLK2, PRODH, ASCC3, ASCC1, HPGD, B3GALNT2, B3GALNT1, TACC1, TACC2, KIF20B, RPL3L, ADRM1, RPL38, RPL39, RPL36, RPL34, RPL35, RPL32, RPL30, ATF4, ATF6, ATF2, BUB1B, KIAA0319,
SDF4, B3GALT4, B3GALT5, B3GALT6, CTNNAL1, MDFIC, STK3, STK4, MIA2, TNFRSF8, SENP2, SENP1, SNPH, BHLHE40, RPL23A, PPT2, SARS1, NCKAP1L, WRNIP1, PARM1, HERPUD1, BAAT, SLC25A20, SFTPD, CNFN,
CD2BP2, KATNA1, ARSG, CA3, CA2, PPP1R8, FGFR4, SAV1, FGFR2, FGFR3, FGFR1, AP2S1, NAA15, NAA10, UBE2N, PTGFR, LIPT1, NDUFA6, NDUFA7, COXFA4, NDUFA5, NDUFA2, NDUFA3, NDUFA1, NDUFA8,
NDUFA9, BIRC7, BIRC6, BIRC5, BIRC3, EIF5, EIF6, NT5C2, HIBADH, SLC26A11, C9orf72, PATJ, FMN2, SPRR1A, SPRR1B, HAUS8, HAUS1, TNFAIP1, TNFAIP3, DTX3L, SDCBP, NXT2, NXT1, CSE1L, DNASE2,
RFTN1, ARHGEF11, ARHGEF12, SGK3, MITD1, GPLD1, SLC39A2, SLC39A4, SLC39A7, RET, TMEM63A, RBM4, CAT, COA1, COA3, SEPSECS, ARSL, ARSA, ARSB, HEXA, CA1, HEXB, CYLD, ALYREF, TRAM1,
MTERF3, MTERF1, MTERF4, VAMP1, VAMP3, VAMP2, VAMP7, VAMP8, VRK1, VRK2, SEC13, GIMAP4, GIMAP6, GIMAP7, GIMAP2, JMJD7-PLA2G4B, CEP19, FBXO5, FBXO6, FBXO7, FBXO9, RITA1, SNTB2, CORO1A, MID2,
RALGAPA2, SIRT3, SIRT2, SIRT1, SIRT7, SIRT5, SIRT4, FSD1, CC2D2A, PSENEN, NAGS, NAGA, CARTPT, PGAP3, OFD1, GYPC, SNAP25, SNAP23, LITAF, SNAP29, TNFSF12, CCT8, CCT2, CCT3, CCT4,
CROT, ASPH, SSTR2, LDLRAP1, CTNNB1, WNK2, WNK1, TNIP1, MAN1B1, SNX3, SNX2, SNX1, SNX6, SNX5, SNX4, RPL27A, SNX8, PHKG2, DLAT, FABP6, FABP7, FABP4, FABP5, FABP2, FABP3,
PGAM1, AKR1C1, GABRA2, SEC61B, SELENOW, DOCK4, EP300, NEU4, NEU1, OPRL1, MED15, ADH1B, ADH1A, SLC30A5, SLC30A2, EML4, HLA-DPB1, CHAC1, EIF5A, TUBB1, APTX, SH3BGRL3, PALD1, OLFM4, RAF1,
DRAM1, DRAM2, RPL13A, APEX1, ZNF713, ASB10, LRPPRC, NSMF, NNT, FDPS, MACF1, HEXIM1, GCSH, PML, STAU1, CEP20, NCBP1, NCBP2, LILRB1, AP3D1, SULT1A4, SULT1A1, SULT1A3, SULT1A2, NOL3,
CDC45, CDC42, DPYD, GFAP, TYRP1, ESX1, HSD3B7, HSD3B1, HSD3B2, PLCH2, PLCH1, NUDT9, DLD, NUDT1, NUDT6, MEF2C, EPHX2, RPLP2, RPLP1, RPLP0, CFAP20, KTN1, NPSR1, CACNA1A, CACNA1C,
BGLAP, SLC15A3, SLBP, HIF1A, ABCF1, PJA2, PAX6, KCNJ6, PEX19, PEX10, PEX13, PEX14, PEX16, NME1-NME2, TMEM198, OGG1, FASTKD4, RNF43, DCUN1D3, MTTP, AIFM2, IL17RD, HBA1, UCP1, TEC,
REPS2, TES, RAP2B, RAP2A, HADHB, HADHA, ALS2, LRRC59, AP1M2, AP1M1, TKTL1, MT-ATP8, OSBPL5, PSMC1, PSMC2, PSMC4, PSMC5, MARCHF5, MARCHF4, MARCHF6, MARCHF1, MARCHF3, MARCHF2, TMEM175, MARCHF9,
MARCHF8, CLSTN2, TMEM100, CDKN2B, EDEM2, CCL3, HCCS, RIPOR2, SKOR2, EHHADH, NME4, NME6, NME1, NME2, EPB41, ATG14, SPICE1, GSTM1, GSTM2, GSTM3, GSTM4, GSTM5, COLGALT1, RCHY1, CPT1A,
DUSP16, DUSP10, SQSTM1, BCS1L, TMF1, SART1, APLF, SLC25A42, NHERF4, PDZD2, SGPP2, ATP8A2, ATP8A1, CYP4A11, PDZD11, CABLES1, RNF167, TREX1, P4HA2, P4HA1, FDXR, MRPL51, DSTYK, PPP1R1B, NF2,
ATXN7, ATXN2, ATXN1, STRIP2, AREL1, MICALL1, CRISP3, SYNJ2BP, KPTN, SCARB2, SCARB1, NIBAN1, NIBAN2, RNPS1, NCF1C, TRPC4, TNFSF14, AMBRA1, NOD1, NOD2, DYNC1H1, CCNB1, VPS18, VPS11, TPD52,
QPCTL, LIMA1, ATP9B, MFF, DDO, DDN, TCHP, ERN1, PCBD1, MDH2, MDH1, TERT, EMC10, CASP6, CASP7, CASP4, CASP3, CASP8, CASP9, AKT1, AKT2, UPB1, KRT20, HYAL3, HYAL2,
HYAL1, PNMA1, SRP14, SRP19, SPACA9, NCF2, NCF1, NCF4, UNC13D, DEGS1, BLZF1, G3BP2, CEP295, CEP290, TNKS, TNNT3, TNNT2, SOX10, SOX11, DMAP1, MCCC2, TNK2, TNK1, ZDHHC7, CDC123,
RPTOR, SLC25A3, RTN4, RTN2, RTN3, BACE1, BACE2, SLU7, HUWE1, PKP4, BUD23, TMT1A, WFS1, ELMO1, ELMO2, TIRAP, DGAT2L6, RAB18, RAB10, RAB13, RAB14, RAB17, RAB1A, TNNI2, TNNI3,
LMAN2L, LSM1, MZT1, SLC35G1, MYRF, PCLAF, URM1, GAN, GAA, CPNE3, SCO2, SCOC, ATG9A, IFT74, OSBP, EHD4, EHD3, EHD2, EHD1, DIS3L, SNX9, GLUD1, ISG20, UGT1A6, UGT1A1,
PDIA6, PDIA5, PDIA4, PDIA3, CD164, RIDA, CRBN, MUC1, TSG101, ATE1, WTIP, MAGEA1, HOMER2, DIPK2A, SYBU, TRIM11, TRIM13, TRIM14, TRIM16, PGAM5, UQCRFS1, DDX42, FABP1, AKR1C4, PPP1R9B,
BTK, DPAGT1, ATXN2L, KATNB1, TXNDC2, TXNDC5, HMGCL, PRMT3, PRMT7, PRMT5, HMGCR, CD209, PPARGC1A, UMPS, NANOS1, NANOS3, NANOS2, CYP2E1, RBPJ, BLOC1S4, CABP4, GCDH, PRICKLE1, PCYOX1, SLC16A11,
SLC16A13, SPINK5, DMGDH, PLIN4, PLIN2, PLIN3, PLIN1, SMAP2, CYP2A13, CYTIP, ANKRD27, ADA, ADK, VIPAS39, AKR1C3, SPMIP6, MOV10, MOCS3, MOCS2, CD1D, CD1E, CD1B, CD1C, CD1A, CELF6,
CELF3, CELF2, PPARG, ENPEP, DDB1, PLCG1, FUCA1, IKBKB, IKBKE, IMPA1, IMPA2, DIXDC1, MTDH, EXO5, LRRTM1, AGMAT, RFK, CLU, STING1, PNPT1, ALOX15, ALOX12, SEMA6D, INPPL1, ALKBH4,
LMAN1, LMAN2, SNORA29, IDH2, IDH1, PASK, XAF1, BABAM2, DNER, RPS15A, SIK1, QARS, RAB9A, RAB9B, IFITM3, CUTC, ATP11C, ATP11B, ATP11A, A4GALT, TRMT61B, ZFYVE9, ZFYVE1, CCDC88A, ROBO1,
RNH1, MRPL41, MRPL45, TSPOAP1, SLC26A7, TRIP4, HTT, SACK1G, SACK1D, NPM1, NEK1, AP5S1, SCCPDH, SERP1, SCGN, COLEC10, BNIPL, BNIP1, BNIP2, BNIP3, AKAP13, TP73, GLS2, EGFR, IMPDH2,
AJUBA, E4F1, CDH1, LCE1D, ECSIT, JTB, RPL41, RACGAP1, NUAK1, MERTK, KEAP1, SMN2, SMN1, MAP3K7CL, CARD10, CARD17P, CARD14, IMMT, SLC6A4, FMNL3, FMNL1, MAPRE1, RNF216, RNF213, SEPTIN9,
SEPTIN5, SEPTIN4, SEPTIN2, TRIAP1, PARP9, TOM1L1, ALDH4A1, ALDH7A1, MYL11, YES1, ECT2, NECAB3, SARAF, KDELR2, KDELR3, KDELR1, FNBP1, ZNF746, GCLM, NR3C2, NR3C1, MYO7A, NAA60, NAPSA, WIPI2,
WIPI1, ATP6V1D, ATP6V1F, ATP6V1A, ATP6V1H, PDE6D, MVP, MVD, MVK, SUCLA2, ZNF10, NFE2L2, P3H1, CYB5R4, CYB5R3, SRMS, BCAR1, SOX2, BBC3, CYP11B2, CYP11B1, INHBB, STAU2, OSBPL1A, CRTC1,
CRTC3, CRTC2, SDHAF1, SDHAF2, NCALD, MAL2, CDA, SLC2A4RG, ABCC4, DNAAF4, RYR1, GOLGA2, GOLGA3, GOLGA4, GOLGA5, ENPP7, ENPP1, DNM2, MRPL58, TRAP1, RAD23B, TIMM23, CRYAB, LDHA, LDHB,
CFL1, DNM1L, PLEKHG6, AIP, SERPINH1, RNF14, RNF10, RNF11, RNF13, CAMK4, HMGCLL1, HLCS, COX4I2, COX4I1, IPO13, FRG1, SIX1, UQCRC2, UQCRC1, GGCT, FLT3, EIF2B4, EIF2B5, EIF2B2, EIF2B3,
EIF2B1, LURAP1, TARS1, TUFM, SRPX2, MBNL1, MBNL2, MYCBP, LYRM4, HABP4, NDRG1, NDRG2, NDRG3, NDRG4, SRSF1, CISD2, CLNS1A, PLPP5, SRC, SRI, SRR, SRY, EIF2AK3, EIF2AK2, LORICRIN,
TIMM17B, TIMM17A, PIGA, PIGB, PIGC, PIGG, PIGH, PIGK, PIGS, PIGT, PIGU, PIGV, PIGY, PIGZ, ELAC1, NTRK1, SAP18, ATG2A, PTOV1, TPRKB, TALDO1, CRY1, CRYZ, CRYM, AKAP6,
AKAP7, AKAP9, EIF2A, OVGP1, CETN2, CETN1, LTC4S, DNAJC5, DNAJC7, DNAJC2, RNF152, CDK5RAP2, BAX, BAD, PMPCA, ATP6V1B2, PIP5KL1, SRP9P1, NUCLEOLIN, GUK1, ATP5MG, NCSTN, CEP104, ATM, HAAO,
CARS1, TAOK2, SLC67A1, SERGEF, ARHGDIG, ARHGDIB, USH1C, UCP2, HBA2, ERBB2, SHC1, ERBB4, SELENOS, AHNAK, DPF2, VPS41, RPL36A, VPS4A, VPS4B, GMEB2, GMEB1, BLMH, NDUFS1, NDUFS2, NDUFS3,
NDUFS4, NDUFS5, NDUFS6, NDUFS7, NDUFS8, ZRANB1, ATP9A, MICAL1, MICAL3, CLTA, CLTC, CLTB, FLG, MALSU1, PTPRR, PITPNM1, DNMT3A, DNMT3L, SNRPN, SNRPB, SNRPF, SNRPG, SNRPE, ZDHHC17, ESPL1,
ZNF175, PTEN, ELAVL1, LSM14A, DNAI1, HINT1, PTTG1, ATP13A2, PLEKHO1, EEF2, RLBP1, PYCR1, CTBS, LIPA, LIPE, RILP, ARFGAP3, RMC1, COX7A1, COX7A2, MTHFD1, RTCB, ICA1, AP1B1, PLAAT2,
RAB4A, ACOT8, ACOT7, ACOT4, RAB43, NARS1, MIER1, TENT4B, PPP2R5D, PPP2R5E, PPP2R5A, SLC35D1, PXDNL, IL15RA, OAS1, OAS3, OAS2, OASL, CCIN, UBAP1, TMEM97, PEX1, PEX3, PEX2, PEX5,
PEX7, PEX6, GNAI2, GNAI3, GNAI1, POMP, POMC, RPS13, RPS12, RPS11, RPS10, RPS17, RPS16, RPS15, RPS14, RPS19, RPS18, RRAGD, RRAGA, RRAGC, RRAGB, GGT2P, PTPRE, PTPRM, GAPVD1,
DMPK, IFIT3, IFIT2, IFIT1, MAP1LC3A, MAP1LC3B, EIF4A1, EIF4A3, TLE6, APC2, CRAT, MLPH, REXO2, SLC25A19, SLC25A17, SLC25A15, SLC25A13, SLC25A12, SLC25A11, SLC25A10, STAR, STAC, COX6B2, RAB11A, FIG4,
RAB11B, IRF1, IRF7, IRF6, IRF5, SNX27, PANX1, DDX19B, TRIM68, TRIM69, UNG, TRIM63, SERTAD2, ARAP1, BID, ACMSD, DHCR24, CRLF3, PARK7, PRKN, GUSB, TELO2, KIT, CHODL, TNFRSF1A,
HPRT1, NDUFA10, CLEC3B, MAD2L1BP, IDH3A, DIS3L2, ERBIN, FNTA, VIM, WNT11, AP2M1, AKR1D1, PDE9A, DAO, BICD2, BICD1, BBS9, BBS1, BBS2, BBS4, BBS7, AGL, AGA, SLC50A1, CLDN8,
PIK3CA, PPP4C, PIK3CD, PIK3CG, MEG3, PIK3C3, ERI1, MAL, CSDE1, NPHP1, CTH, ARF3, ARF1, ARF6, ARF4, MEDAG, RAB11FIP3, RAB11FIP2, RAB11FIP1, RAB11FIP5, RAB11FIP4, PEX12, AASS, CLIP3, CLIP1,
FPGT, FPGS, VMA21, FAR1, PAK6, PAK5, PAK1, PAK2, NSDHL, KCNG3, NUBPL, GLYCTK, NUBP1, GAS6, ACTA1, WASHC2C, SH3PXD2A, CLGN, FYN, CALCA, CKB, CKM, CUL7, CUL3, MMGT1,
SP140, ARHGAP4, ARHGAP5, ARHGAP1, ANXA11, MRPL3, MRPL9, MEOX2, CYB561A3, CERT1, RPS6KC1, MAPKAP1, DOLK, CIAPIN1, HSP90AB1, PTP4A1, PTP4A2, PA2G4, NR1I3, GRB2, GRB7, UQCC2, VBP1, CIDEB, CTU2,
CTU1, WASHC1, SUMO1, TOR3A, CYP3A7, CYP3A4, SGK1, VASH1, ACP5, ACP6, ACP1, ACP2, GLA, CACNA1S, GLS, TMEM11, TMEM18, NT5C3A, AMPH, ACP3, UGT2B28, HLA-DRA, PRSS16, AIFM1, MTMR3,
MTMR2, NAAA, VAT1, FARP2, DEPDC5, SCYL2, SCYL3, SCYL1, STXBP1, STXBP3, STXBP2, S1PR1, CDK1, CDK2, CDK4, CDK6, CDK7, CDK9, RERG, PRKCI, PRKCH, PRKCA, PRKCB, PRKCE, PRKCD,
PRKCZ, RER1, PRKCQ, MUL1, PHLPP2, CCDC92, RPL14, RPL15, TOMM34, RPL17, RPL10, RPL11, RPL13, RPL18, RPL19, NINL, B4GALT6, KAT14, ILK, RABEP1, RABEPK, SAT1, SAT2, DTX1, RB1CC1,
NSF, PI4K2B, PI4K2A, NHLRC1, BRSK2, BRSK1, TLR3, TLR7, TLR4, UBXN8, UBXN1, PLEKHA1, TFEB, ECI2, ECI1, SYVN1, DGUOK, ANLN, BCL10, POGLUT1, CYP11A1, MYH10, MYH13, MYH15, PPP2R1A,
LEF1, NAA38, NAA35, NAA30, PDE1B, DYM, NDUFC1, NDUFC2, BMI1, DMXL2, MIF, HSPB6, ADAR, SNCA, RANBP9, RANBP1, TMEM9, FKRP, PODXL, CAPRIN2, CAPRIN1, RPL39L, RUNX3, APOBEC1, SLC9A6,
SLC9A7, SLC9A1, SLC9A9, PLCB1, ESR2, ESR1, EARS2, TBX5, FAS, FAU, CCS, OAT, COG8, COG3, COG2, COG1, COG7, COG6, COG5, COG4, CFTR, GUCY1A1, GUCY1A2, PCBP2, PCBP3,
PCBP1, LZTS2, COP1, RFWD3, SEMA3B, SART3, AR, PLPP7, NDUFAB1, HEBP2, TIMM10, RNF25, TOM1, MYOT, MYOC, MYOF, CNOT2, CNOT1, YARS2, MYO6, EAPP, RASAL1, EGF, SLC11A2, STK26,
STK24, PIWIL3, ATP5PB, GABARAPL1, GABARAPL2, CRACR2A, PSME1, MTSS1, FURIN, GMPS, CLSTN3, TIMM21, CCR2, CCR5, S100P, S100B, GSR, DHCR7, CASP14, GSN, ATP2B2, PABPC1, PABPC3, PABPC4, GOLPH3,
HSF2BP, IDS, NFATC3, IDE, SORL1, DLC1, ID2, GLI3, GLI1, GSTK1, NR0B2, NR0B1, C2CD3, C2CD2, C2CD5, CABYR, SH2B2, RGS20, CYB5A, VPS54, PCK2, PCK1, MRPL36, MRPL37, MRPL34,
MRPL35, MRPL32, MRPL33, THOC1, RNF103, RECQL5, RECQL4, MTMR14, POR, KRTAP6-1, ST3GAL3, ST3GAL1, ST3GAL5, ST3GAL4, CEP131, CEP135, BCKDHB, BCKDHA, WIPF3, RBM45, PPM1F, PPM1E, CHEK1, LIN28B, GINS1,
ADI1, EXPH5, CS, CP, AP3B1, NFKBIA, PPP1CB, PPP1CC, PPP1CA, SRP9, ZYX, HIF1AN, CREBRF, NUCB1, HSDL2, NUCB2, SOCS7, SRPRA, SOCS2, PPP2CA, ITPR2, ITPR3, ITPR1, IL1RN, ERCC6L2,
LAP3, CDC50A, HIVEP1, ARHGAP17, STARD3, BCDIN3D, HID1, SETX, ARFIP1, ARFIP2, TRIP10, PACSIN2, COPA, ERLEC1, PNPLA2, PNPLA1, PNPLA8, RNF144A, SFPQ, WBP11, PALLD, NOXA1, COX8C, COX8A, LSG1,
FASLG, BRMS1, TMEM115, SLC35A1, SLC35A2, MPDZ, ABCB10, MMD2, TNPO1, POU2AF3, HCFC2, HCFC1, PDPK1, AP5M1, MYO18A, MYO18B, IL16, NCAPD2, SOAT2, SMC3, SMC2, STYX, LTF, ARL8B, ARL8A,
HNF1A, DYNAP, PTK2B, PROM1, TXNRD2, TXNRD1, DUSP18, COASY, DUSP13B, AIM2, SRXN1, TOR1AIP2, RNF185, RNF187, RNF182, CLVS1, ZBTB25, MBIP, GSTT1, ATP6V1G3, ATP6V1G1, LAMTOR4, LAMTOR5, LAMTOR1, LAMTOR2,
LAMTOR3, STRN3, SDR16C5, KDR, GPSM1, MLANA, CYCS, DDX3X, HSH2D, GPX1, CBS, VPS33B, VPS33A, ANKRA2, PICALM, ALOX5, HADH, TBC1D2, KGD4, MRPS33, TBC1D7, SNUPN, AMOT, ALDH9A1, CCND2,
RPS27A, INSIG2, PAFAH2, TAF15, FH, NDUFV3, NDUFV1, BAALC, ABO, TEP1, SH3BP4, FASTKD5, FASTKD2, FASTKD3, FASTKD1, SRP72, MAPK7, C11orf21, AATF, MFSD8, CCHCR1, ABHD14B, NCDN, MAGI2, MAGI1,
CARM1, SMTNL1, TNIK, GCSAM, MCUR1, SERPINA1, HIKESHI, CYC1, CYP39A1, SCAMP5, SCAMP2, SCAMP1, TSPAN1, THBS2, THBS3, AP1G1, AP1G2, HSP90AA1, SCP2, RAB37, RAB36, RAB35, RAB34, RAB32, RAB31,
RAB30, RAB38, DOK1, PDCD6IP, HSPA5, HSPA9, HSPA8, CEP89, CEP83, HNRNPDL, NTHL1, TTR, MYPN, DAP3, TOP1, TMEM192, MIOS, SRPK1, SRPK2, RPN1, NOSTRIN, CYP4F2, GCA, NUTF2, CYLC1,
CYLC2, SEPHS1, RPS4X, DLST, SDCBP2, SNAPIN, VASN, PAPOLA, SKIC8, SLC25A2, SLC25A1, TONSL, SLC25A6, SLC25A5, SLC25A4, IFNGR2, CMIP, USP47, ZPR1, RPS7, RPS6, RPS5, RPS3, RPS2, VDAC3,
RPS9, RPS8, RPSA, TAPBP, ADRB1, MCM3AP, RPL29, RPL28, RPL24, RPL27, RPL26, RPL21, RPL23, RPL22, ATG3, ATG7, ATG5, ACSL3, ACSL1, ACSL4, ACSL5, TRIM32, TRIM37, TRIM34, NEBL,
AP1AR, NEDD4, ATCAY, DECR1, TMPRSS3, ABCC10, COMMD1, ANO5, ANO7, ANO1, HIP1R, CHUK, CSGALNACT2, CSGALNACT1, CYP2C9, CYP2C8, APOBEC3H, APOBEC3D, APOBEC3G, APOBEC3F, APOBEC3A, APOBEC3C, SLC1A5, MCUB, MIPEP,
NOMO2, MTFP1, SLC2A8, SLC2A4, SLC2A1, HUS1, CREBBP, TMEM126A, MLX, ASPNAT, ADD2, FMO2, FMO3, FMO1, FMO4, FMO5, SH2D2A, RGP1, JADE1, SPRR2E, SPRR2D, SPRR2A, SPRR2B, SHQ1, STX1A,
SRGN, STX12, STX17, STX16, PAN3, PAN2, DPP8, DPP4, SUOX, STK39, NDUFB11, NDUFB10, GOT2, GOT1, STMN2, CEP164, ELOVL6, ELOVL7, ELOVL4, ELOVL5, ELOVL2, ELOVL3, ELOVL1, TECR, DUSP9,
DUSP7, DUSP6, DUSP1, DUSP3, MTF2, UFL1, TMEM106B, CNP, RIC3, RIC1, ACTA2, TSTD1, KIFBP, PLN, HTRA1, HTRA2, SPIB, SPCS1, ACER2, ACER3, PEA15, BZW1, TNNC1, TNNC2, ZG16,
LDB3, SPRY3, ATP5MC1, SPRY1, PLEKHA2, PLEKHA8, SEC63, TPT1, MYH2, MYH3, MYH1, MYH6, MYH7, MYH4, MYH8, MYH9, MARF1, PIP5K1C, TIA1, CYP21A2, ZC3HAV1, TBC1D24, SCEL, CC2D1A, NADK,
ADPRS, CAPN6, CAPN3, CAPN2, SEPTIN12, AANAT, GRAMD2B, POMGNT2, CLDN14, RNF144B, VPS16, PIM1, MAN1C1, GORAB, POLG2, FKBP5, FKBP8, GM2A, PANK2, GPX2, GPX4, GPX7, PARVB, CNEP1R1, YAP1,
NTS, TUBGCP3, TUBGCP4, TUBGCP5, TUBGCP6, FLAD1, KIF13A, KIF13B, HPS4, HPS6, HPS1, ROPN1B, HPSE, YIPF3, YIPF5, SPTAN1, EIF4E, HAT1, PI4KB, RPL10A, RPL10L, USP8, USP4, USP6, USP7,
ETFDH, MYO5B, MYO5A, GBP2, GBP1, GBP5, APH1A, STAT4, STAT3, STAT2, STAT1, CEP162, PDE4A, MT3, MTR, SUCLG2, SUCLG1, ALDOA, MAP3K14, ARC, HAO1, HAO2, LNPK, GIPC1, FZR1,
BTBD1, BTBD2, SULT1B1, SLC8B1, SELENOT, SELENOK, CAVIN1, SELP, TCOF1, UFSP2, CHST9, CHST1, CHST3, CHST7, ITGAV, CRTAP, CPEB1, CFD, AAAS, AAGAB, MAGT1, ITGA2B, PHACTR1, NR1D1, PTCH1,
ERGIC1, UPK1A, OIP5, PTPN12, HLA-DQB2, CAMKK2, CAMKK1, MYDGF, CHMP3, CHMP5, CIP2A, GCNT4, GCNT3, LPCAT3, CCDC174, PDK1, NPC2, BTG1, SRD5A2, SRD5A1, GJC1, PSMB9, PSMB8, PSMB7, PSMB4,
SH3KBP1, TMEM163, TMEM168, COL14A1, PIMREG, SLC18A3, RALBP1, ZNF830, SLC17A6, SLC17A7, ITCH, CHMP4A, CHMP4B, CHMP4C, PPP3CA, PPP3CB, PPP3CC, LIF, IFT88, ADRA2A, ADRA2C, MTCH1, SYT2, SYT3, SYT6,
TIAL1, SCHIP1, MARCO, DRC7, MTARC1, MTARC2, SMPD4, PDE11A, ODAD4, ENO1, SORBS3, ODC1, PDSS2, PDSS1, FKBP14, FBXO11, FBXO17, GDPGP1, FKBP1B, MAP1B, RMI2, ALOX12B, EPB41L1, PPCDC, EPB41L2,
KIDINS220, GSDME, WNT3, WNT6, PCNA, DNPH1, INPP4A, ANKS1A, ADAM17, OPALIN, NDEL1, PCSK5, USE1, CDC37, PGLS, CCNA1, DYNC1I1, SKA1, SKA2, LAMB1, ADSL, SAMD4B, HPGDS, RSRC1, HLA-DMB,
ARHGAP44, CASQ1, ARHGAP40, CASQ2, NUP107, CDC42EP1, ABI1, TIMP1, ADCY1, NUCKS1, XRCC5, XRCC6, FTL, ZDHHC3, PLA2G2A, PLA2G2F, CYFIP1, BPNT1, KLHDC1, ASXL2, GPR142, HLA-B, HLA-A, DAGLB, HLA-G,
HLA-F, RIPK1, PDCL, GLIPR2, ARB2A, GSTZ1, GDI1, SPDL1, MPC2, MPC1, EAF1, TMUB1, MMAA, MMAB, ALG8, ALG1, ALG6, ALG5, IQCN, NOTCH4, MEAF6, MSMP, AZIN1, NOTCH1, NOTCH2,
NOTCH3, NMBR, IFT46, LGMN, EHMT1, MARK1, EFCAB13, WDR13, USP9Y, MYADML2, KCTD10, TUBA1A, CHMP6, RIMKLB, STOM, CFAP418, PBLD, SSRP1, GPC2, GPC3, GPC4, GPC5, GPC6, EDC3, MYO19,
ANAPC1, ANAPC2, ANAPC5, ANAPC4, ANAPC7, PSMD14, PSMD11, PSMD13, PSMD12, MOB2, CALU, TRIM8, TRIM3, PPA2, RMND1, LRAT, PPAT, PAH, DCN, DCK, DCC, DCX, DCT, ARCN1, HSPA4L,
EIF4EBP1, TCAP, RILPL1, RILPL2, C16orf46, RGS3, CD28, MRPS7, IFI35, LSM4, COL27A1, LSM5, LSM6, HMBS, GAMT, SOS2, SOS1, CAB39, DEFA1B, BCL2L10, HSD11B1, ISYNA1, COX7A2L, RYK, YBX2,
STIP1, CDIPT, CISH, SREK1, ERF, OSTM1, B9D2, MTX2, LIAS, TYMP, WWP1, TPI1, CTSV, EMD, AFF4, PDPR, UBA6, PDP1, PDP2, UBA5, PWP2, PWP1, PHF20, TAGAP, GLUL,
GNE, NT5C1B, IP6K1, NFKBIB, NFKBIE, NR5A2, VAV1, VAV3, VAV2, USP16, INPP1, CRKL, UBAC1, FXR1, RHBDD2, RHBDD1, CHCHD2, TSPYL2, SI, NDE1, NUDC, DEFA6, DEFA5, DEFA4, DEFA3,
DEFA1, NRP1, DYNLT1, SYNPO2, PROS1, CRADD, TNKS2, HS6ST1, HS6ST2, CNBP, TXN2, YWHAH, YWHAE, CHST11, CHST10, CHST13, CHST15, CHST14, ROCK1, ROCK2, DNAAF11, PLD2, DOCK8, DOCK9, RRP8,
DOCK1, GRIA4, DOCK5, ACSBG1, BCORL1, RUSC2, RUSC1, PPIH, PPIG, NAA50, ANKRD54, AMN, EPHA4, LSMEM1, COL9A2, COL9A3, COL9A1, ZC3H12A, MLXIPL, SLC17A8, PIDD1, CRYBA1, DCTN2, DCTN1, DCTN6,
DCTN4, DCTN5, TRAK2, MOB1A, ITGB5, MAT1A, FGR, FGG, FGA, FGB, EXT2, EXT1, LY96, MAP3K20, CEL, AHI1, SPANXA1, SPANXA2, ABCB8, MAML2, HERC5, HERC6, MAP2, MAP4, TEAD1,
PLEKHF1, DAAM1, EBPL, MAPT, HLA-DQA2, MSR1, HK3, EED, MAPKAPK3, CCDC106, AARS1, AFG2A, FGFR1OP2, PPHLN1, TRAPPC4, WASH4P, FOXM1, NADSYN1, CDCA2, CDCA5, MUC7, MUC4, SPRED1, ASTL, RELN,
RELB, CRISPLD2, COPS8, COPS3, IGF2, IGF1, NTF4, UGDH, CXADR, ENO2, DYNLL2, GPS1, CARHSP1, RICTOR, EGR2, EGR1, DNASE1L1, PTDSS1, PTDSS2, CHCHD10, ZEB1, FBXO40, COL1A2, KIAA1217, AADAT,
COL6A2, LRRK1, MRPL10, MRPL15, SNCG, RNF123, DNPEP, DDX25, P2RX6, RMDN2, TACO1, FZD10, MRI1, DSE, AUH, CAPZA2, SCARF1, DOCK2, LIN7C, IMMP2L, FADD, NFATC1, NFATC4, TIPE1, AP2B1,
SRRT, PVR, COL17A1, NRIP2, CDKN2AIP, CHSY3, CHSY1, TRMU, SH3GLB1, SH3GLB2, CHI3L1, MYADM, KIAA0753, SEC14L1, UPF2, IL1B, IL18, ZDHHC22, ISL1, DNTT, ZNF146, DSC2, MAGOH, SOD3, RANGAP1,
NIT2, NUP153, MAPK6, BCO1, MAPK4, MAPK8, MAPK9, CUZD1, THNSL1, STAT5B, STAT5A, FOXRED1, ANP32E, TAT, MUC19, MUC17, MUC16, MUC15, MUC13, MUC12, SYAP1, CCDC184, NEDD8, NEDD1, LMOD1,
AGXT2, WNT7A, WNT7B, BUB1, BUB3, NUPR1, TMEM135, MUCL1, HCLS1, PNPO, APBB1IP, RIC8A, WWC2, PHF7, PHF2, INPP4B, ATRX, PREB, NIF3L1, TMBIM6, GLG1, ENTPD5, SNAPC2, KIF3B, KIF3C
